Gene list: abnormality of the musculature of the lower limbs
Species: Homo sapiens
Database: Harmonizome dataset HPO Gene-Disease Associations
Link: http://compbio.charite.de/hpoweb/showterm?id=HP:0001437
Set type: phenotype
Association: gene-phenotype associations by mapping disease genes to disease phenotypes
Measurement: association by data aggregation

Genes (49):
- AARS1 (alanyl-tRNA synthetase 1)
- ANO5 (anoctamin 5)
- AR (androgen receptor)
- ATRX (ATRX chromatin remodeler)
- CAV3 (caveolin 3)
- CLCN1 (chloride voltage-gated channel 1)
- CRYAB (crystallin alpha B)
- DES (desmin)
- DMD (dystrophin)
- DNAJB2 (DnaJ heat shock protein family (Hsp40) member B2)
- DYNC1H1 (dynein cytoplasmic 1 heavy chain 1)
- EGR2 (early growth response 2)
- FBN2 (fibrillin 2)
- FHL1 (four and a half LIM domains 1)
- FKRP (fukutin related protein)
- FKTN (fukutin)
- FLNC (filamin C)
- GDAP1 (ganglioside induced differentiation associated protein 1)
- HINT1 (histidine triad nucleotide binding protein 1)
- HNRNPDL (heterogeneous nuclear ribonucleoprotein D like)
- HSPB1 (heat shock protein family B (small) member 1)
- INF2 (inverted formin 2)
- KARS1 (lysyl-tRNA synthetase 1)
- KDM5C (lysine demethylase 5C)
- KIF1B (kinesin family member 1B)
- LBR (lamin B receptor)
- LMNA (lamin A/C)
- LMX1B (LIM homeobox transcription factor 1 beta)
- LRSAM1 (leucine rich repeat and sterile alpha motif containing 1)
- LYST (lysosomal trafficking regulator)
- MFN2 (mitofusin 2)
- MPZ (myelin protein zero)
- MYH7 (myosin heavy chain 7)
- NEFL (neurofilament light chain)
- PMP22 (peripheral myelin protein 22)
- PRX (periaxin)
- RAB7A (RAB7A, member RAS oncogene family)
- SBF2 (SET binding factor 2)
- SGCA (sarcoglycan alpha)
- SGCB (sarcoglycan beta)
- SGCG (sarcoglycan gamma)
- SMCHD1 (structural maintenance of chromosomes flexible hinge domain containing 1)
- SMN1 (survival of motor neuron 1, telomeric)
- TCAP (titin-cap)
- TREX1 (three prime repair exonuclease 1)
- TRIM32 (tripartite motif containing 32)
- TRPV4 (transient receptor potential cation channel subfamily V member 4)
- TTN (titin)
- VAMP1 (vesicle associated membrane protein 1)
